BIOCARTA_PLCE_PATHWAY
Homo sapiens, MSigDB 2026.2.Hs, BioCarta pathways

Phospholipase C-epsilon pathway. Proposed model for b2-AR- and prostanoid-receptor-mediated PLC and calcium signalling. Receptors coupling to Gs stimulate AC, resulting in elevated cAMP levels and activation of Epac1. Epac1 then catalyses GTP-loading on Rap2B, which leads to PLC-e activation. The proposed pathway may involve additional signalling components to attain PLC stimulation. The action of cAMP seems to be independent of PKA; Instead, the cAMP-activated Rap-GEF Epac seems to serve as a cAMP effector, inducing GTP loading and, hence, activation of Rap2B, which then leads to specific activation of PLC-e, which has been shown to interact with Rap GTPases. It is an attractive hypothesis, therefore, that the Rap-dependent PLC and calcium signalling pathway reported here is not restricted to Gs-and AC-coupled receptors, such as the b2-AR and the prostanoid receptor, but could be used by other receptors as well.

Members (11):
- ADCY1 (adenylate cyclase 1)
- ADRB2 (adrenoceptor beta 2)
- PLCE1 (phospholipase C epsilon 1)
- PRKACB (protein kinase cAMP-activated catalytic subunit beta)
- PRKACG (protein kinase cAMP-activated catalytic subunit gamma)
- PRKAR1A (protein kinase cAMP-dependent type I regulatory subunit alpha)
- PRKAR1B (protein kinase cAMP-dependent type I regulatory subunit beta)
- PRKAR2A (protein kinase cAMP-dependent type II regulatory subunit alpha)
- PRKAR2B (protein kinase cAMP-dependent type II regulatory subunit beta)
- PTGER1 (prostaglandin E receptor 1)
- RAP2B (RAP2B, member of RAS oncogene family)
